GGAGGCC
Mus musculus, miEAA, miRBase Seed family mature

microRNAs (2):
- mmu-miR-7062-5p
- mmu-miR-764-3p
